epilepsy syndrome
Homo sapiens, Harmonizome dataset DISEASES Curated Gene-Disease Association Evidence Scores

A brain disease that is characterized by the occurrance of at least two unprovoked seizures resulting from a persistent epileptogenic abnormality of the brain that is able to spontaneously generate paroxysmal activity and typically manifested by sudden brief episodes of altered or diminished consciousness, involuntary movements, or convulsions. (Human Disease Ontology, DOID_1826)

Set type: disease
Association: gene-disease associations by integrating evidence from manual literature curation
Measurement: association by literature curation

Genes (89):
- GOSR2 (golgi SNAP receptor complex member 2)
- SNIP1 (Smad nuclear interacting protein 1)
- QARS
- TPP1 (tripeptidyl peptidase 1)
- ATIC (5-aminoimidazole-4-carboxamide ribonucleotide formyltransferase/IMP cyclohydrolase)
- CHD2 (chromodomain helicase DNA binding protein 2)
- PRRT2 (proline rich transmembrane protein 2)
- SCN1A (sodium voltage-gated channel alpha subunit 1)
- KCNQ2 (potassium voltage-gated channel subfamily Q member 2)
- KCNT1 (potassium sodium-activated channel subfamily T member 1)
- CHRNB2 (cholinergic receptor nicotinic beta 2 subunit)
- ARHGEF9 (Cdc42 guanine nucleotide exchange factor 9)
- GABRD (gamma-aminobutyric acid type A receptor subunit delta)
- ST3GAL5 (ST3 beta-galactoside alpha-2,3-sialyltransferase 5)
- SCN2A (sodium voltage-gated channel alpha subunit 2)
- CHRNA2 (cholinergic receptor nicotinic alpha 2 subunit)
- GABRG2 (gamma-aminobutyric acid type A receptor subunit gamma2)
- SYN1 (synapsin I)
- SLC35A2 (solute carrier family 35 member A2)
- CACNA1H (calcium voltage-gated channel subunit alpha1 H)
- ASAH1 (N-acylsphingosine amidohydrolase 1)
- MEF2C (myocyte enhancer factor 2C)
- VPS13A (vacuolar protein sorting 13 homolog A)
- NHLRC1 (NHL repeat containing E3 ubiquitin protein ligase 1)
- CPA6 (carboxypeptidase A6)
- KCNQ3 (potassium voltage-gated channel subfamily Q member 3)
- IER3IP1 (immediate early response 3 interacting protein 1)
- PLCB1 (phospholipase C beta 1)
- CLN5 (CLN5 lysosomal BMP synthase)
- DCX (doublecortin)
- ADSL (adenylosuccinate lyase)
- DOCK7 (dedicator of cytokinesis 7)
- ATN1 (atrophin 1)
- CASR (calcium sensing receptor)
- PCDH19 (protocadherin 19)
- PIGN (phosphatidylinositol glycan anchor biosynthesis class N)
- PNPO (pyridoxamine 5'-phosphate oxidase)
- PIGT (phosphatidylinositol glycan anchor biosynthesis class T)
- PHF6 (PHD finger protein 6)
- GRIN2A (glutamate ionotropic receptor NMDA type subunit 2A)
- NAGA (alpha-N-acetylgalactosaminidase)
- GABRA1 (gamma-aminobutyric acid type A receptor subunit alpha1)
- SCN8A (sodium voltage-gated channel alpha subunit 8)
- CLN8 (CLN8 transmembrane ER and ERGIC protein)
- PRICKLE2 (prickle planar cell polarity protein 2)
- TCF4 (transcription factor 4)
- SPTAN1 (spectrin alpha, non-erythrocytic 1)
- GNAO1 (G protein subunit alpha o1)
- SLC35A3 (solute carrier family 35 member A3)
- VPS53 (VPS53 subunit of GARP complex)
- DEPDC5 (DEP domain containing 5, GATOR1 subcomplex subunit)
- CDKL5 (cyclin dependent kinase like 5)
- EML1 (EMAP like 1)
- CACNA1D (calcium voltage-gated channel subunit alpha1 D)
- MAPK10 (mitogen-activated protein kinase 10)
- SLC2A1 (solute carrier family 2 member 1)
- ATP2A2 (ATPase sarcoplasmic/endoplasmic reticulum Ca2+ transporting 2)
- SLC9A6 (solute carrier family 9 member A6)
- CNTN2 (contactin 2)
- KCNJ10 (potassium inwardly rectifying channel subfamily J member 10)
- SCN9A (sodium voltage-gated channel alpha subunit 9)
- PIGA (phosphatidylinositol glycan anchor biosynthesis class A)
- TSC1 (TSC complex subunit 1)
- EPM2A (EPM2A glucan phosphatase, laforin)
- GABRB3 (gamma-aminobutyric acid type A receptor subunit beta3)
- ARX (aristaless related homeobox)
- LGI1 (leucine rich glioma inactivated 1)
- CLCN2 (chloride voltage-gated channel 2)
- SCN1B (sodium voltage-gated channel beta subunit 1)
- CNTNAP2 (contactin associated protein 2)
- STXBP1 (syntaxin binding protein 1)
- EFHC1 (EF-hand domain containing 1)
- BRAT1 (BRCA1 associated ATM activator 1)
- CHRNA4 (cholinergic receptor nicotinic alpha 4 subunit)
- SZT2 (SZT2 subunit of KICSTOR complex)
- PRICKLE1 (prickle planar cell polarity protein 1)
- SCARB2 (scavenger receptor class B member 2)
- CSTB (cystatin B)
- ZEB2 (zinc finger E-box binding homeobox 2)
- NECAP1 (NECAP endocytosis associated 1)
- SRPX2 (sushi repeat containing protein X-linked 2)
- ALDH7A1 (aldehyde dehydrogenase 7 family member A1)
- ST3GAL3 (ST3 beta-galactoside alpha-2,3-sialyltransferase 3)
- KCNMA1 (potassium calcium-activated channel subfamily M alpha 1)
- ROGDI (rogdi atypical leucine zipper)
- CACNB4 (calcium voltage-gated channel auxiliary subunit beta 4)
- TBC1D24 (TBC1 domain family member 24)
- ATP6AP2 (ATPase H+ transporting accessory protein 2)
- SLC25A22 (solute carrier family 25 member 22)
